Disease: HIV Seropositivity
Species: Homo sapiens
Database: Rat Genome Database disease ontology annotations
Description: Development of neutralizing antibodies in individuals who have been exposed to the human immunodeficiency virus (HIV/HTLV-III/LAV).
Identifier: DOID:9003284
Synonyms: AIDS Seroconversion; AIDS Seropositivity; Anti HIV Positivity; HIV Antibody Positivity; HIV Seroconversion; HTLV III Seroconversion
Parent terms: is a human immunodeficiency virus infectious disease
Evidence codes: EXP inferred from experiment; IAGP association of genotype and phenotype; IEP expression pattern

Genes annotated directly (11):
- NCR1 (natural cytotoxicity triggering receptor 1): IEP PMID:27091211 | treatment, IEP PMID:18724804
- KIR2DL1 (killer cell immunoglobulin like receptor, two Ig domains and long cytoplasmic tail 1): treatment, IEP PMID:18724804
- KLRK1 (killer cell lectin like receptor K1): IEP PMID:27091211
- NEFL (neurofilament light chain): treatment, IEP PMID:30105502
- APH1B (aph-1B gamma-secretase subunit): susceptibility, IAGP PMID:19774691
- IFNL4 (interferon lambda 4 (gene/pseudogene)): susceptibility, IAGP PMID:26372394; IAGP PMID:30289470
- HLA-DRB1 (major histocompatibility complex, class II, DR beta 1): IAGP PMID:20224785
- KIR2DS4 (killer cell immunoglobulin like receptor, two Ig domains and short cytoplasmic tail 4 (gene/pseudogene)): treatment, IEP PMID:18724804
- CLEC4M (C-type lectin domain family 4 member M): IAGP PMID:25656622 | susceptibility, IAGP PMID:16453266; IAGP PMID:20217198
- KIR3DS1 (killer cell immunoglobulin like receptor, three Ig domains and short cytoplasmic tail 1): disease progression, IAGP PMID:25330014
- ALB (albumin): EXP from CTD PMID:17209195
